Fetal Development-L2-Pancreas-Islet Endocrine Cells
Homo sapiens, Enrichr library Azimuth 2023

Set type: marker genes of a cell type
Resource: https://azimuth.hubmapconsortium.org/

Genes (9):
TTR, GNAS, MEIS2, PCSK1N, MAFB, CADPS, INS, CPE, ERO1B
